Relations of Homo sapiens ATXN7L2 in MSigDB transcription factor motif sets, through Pathway Commons

ATXN7L2 has its expression controlled by AHR; CUX1; DDIT3; ESRRA; FOXA1; FOXD1; FOXF2; FOXJ1; FOXO4; FOXQ1; GATA1; GATA2; GTF2A1; GTF2A2; GTF3A; HNF1A; HNF4A; JUN; LEF1; LMO2; MAFG; MAX; MAZ; MEIS1; MYC.
ATXN7L2 has its expression controlled by MYCN; MYOD1; NFE2; NRF1; POU2F1; REPIN1; SMAD4; SP1; SREBF1; SRY; STAT5A; STAT5B; TCF12; TCF3; TFAP2C; TFCP2; TFDP1; VDR; ZIC3.